Organism: Caenorhabditis elegans
Source: Gene Ontology annotations
Aspect: molecular function
Evidence codes: IBA biological aspect of ancestor

Genes annotated directly (1):
- ric-19 (Resistance to inhibitors of cholinesterase protein 19): enables, IBA

GO term: membrane curvature sensor activity
Preferential binding of proteins on curved membranes. The binding to curved membranes by insertion (aka wedging) to curved membranes is mediated by both the hydrophobic and hydrophilic faces of the helix of membrane curvature sensing (MCS) proteins.
Identifier: GO:0140090
Parent terms: is a molecular sensor activity
